spindle assembly involved in female meiosis
Gallus gallus, Gene Ontology annotations

The aggregation, arrangement and bonding together of a set of components to form the spindle during a meiotic cell cycle in females. An example of this is found in Drosophila melanogaster.

Identifier: GO:0007056
Parent terms: is a meiotic spindle assembly; part of female meiotic nuclear division
Child terms with annotated genes: spindle assembly involved in female meiosis I (1)
Aspect: biological process
Evidence codes: IEA electronic annotation

Genes annotated directly: involved in, IEA (4):
DCAF13, DDB1, PTEN, SKA3

Further genes annotated to more specific terms (1):
- NDC80 (NDC80, kinetochore complex component)
